Compound: ANTHRAQUINONE
Species: Homo sapiens
Database: DSigDB
Evidence: PubChem bioassay activity

Targets (1):
- RXRA (retinoid X receptor alpha): Potency 35.4813 uM
